Disease: Flat forehead
Species: Homo sapiens
Database: DisGeNET, all sources
UMLS: C1857485
Class: Finding

Score 0.1 to 0.3 (11):
- CAMK2G (calcium/calmodulin dependent protein kinase II gamma)
- FGFR2 (fibroblast growth factor receptor 2)
- IL11RA (interleukin 11 receptor subunit alpha)
- KCNH1 (potassium voltage-gated channel subfamily H member 1)
- LRP5 (LDL receptor related protein 5)
- TWIST1 (twist family bHLH transcription factor 1)
- RECQL4 (RecQ like helicase 4)
- B4GALT7 (beta-1,4-galactosyltransferase 7)
- IARS2 (isoleucyl-tRNA synthetase 2, mitochondrial)
- COG7 (component of oligomeric golgi complex 7)
- CHST14 (carbohydrate sulfotransferase 14)
